# regulation of germinal center formation (GO:0002634)

Organism: Homo sapiens
Source: miEAA, GO Annotations indirect mature

microRNAs (126):
- hsa-miR-7844-5p
- hsa-miR-4777-5p
- hsa-miR-4668-5p
- hsa-miR-7847-3p
- hsa-miR-1247-3p
- hsa-miR-3679-3p
- hsa-miR-4729
- hsa-miR-548ae-3p
- hsa-miR-125b-5p
- hsa-miR-223-3p
- hsa-miR-519c-5p
- hsa-miR-505-3p
- hsa-miR-3192-5p
- hsa-miR-339-5p
- hsa-miR-548j-3p
- hsa-miR-548aq-3p
- hsa-miR-4667-3p
- hsa-miR-187-3p
- hsa-miR-522-5p
- hsa-miR-410-3p
- hsa-miR-548aj-3p
- hsa-miR-3924
- hsa-miR-3688-3p
- hsa-let-7e-5p
- hsa-miR-24-3p
- hsa-miR-5011-5p
- hsa-miR-21-5p
- hsa-miR-335-3p
- hsa-miR-6795-3p
- hsa-miR-1277-5p
- hsa-miR-550b-3p
- hsa-miR-374a-5p
- hsa-miR-6826-3p
- hsa-miR-218-5p
- hsa-miR-3658
- hsa-miR-214-3p
- hsa-miR-124-3p
- hsa-miR-519a-5p
- hsa-miR-6754-3p
- hsa-miR-9-5p
- hsa-miR-127-3p
- hsa-miR-30b-5p
- hsa-miR-3689d
- hsa-miR-6507-5p
- hsa-miR-499a-3p
- hsa-miR-519b-5p
- hsa-miR-155-5p
- hsa-miR-4670-3p
- hsa-miR-369-3p
- hsa-miR-18a-5p
- hsa-miR-2278
- hsa-miR-4422
- hsa-miR-548z
- hsa-miR-29a-3p
- hsa-miR-548d-3p
- hsa-miR-5692c
- hsa-miR-548ah-3p
- hsa-miR-23b-3p
- hsa-miR-19b-3p
- hsa-miR-4659a-3p
- hsa-miR-377-5p
- hsa-miR-877-5p
- hsa-miR-548h-3p
- hsa-miR-5700
- hsa-miR-3606-3p
- hsa-miR-19a-3p
- hsa-miR-580-5p
- hsa-miR-190a-3p
- hsa-miR-135b-5p
- hsa-miR-518d-5p
- hsa-miR-423-5p
- hsa-miR-5689
- hsa-let-7a-5p
- hsa-miR-5692a
- hsa-miR-26b-5p
- hsa-miR-548ac
- hsa-miR-6086
- hsa-miR-586
- hsa-miR-6837-3p
- hsa-miR-573
- hsa-miR-3616-5p
- hsa-miR-5093
- hsa-miR-6887-3p
- hsa-miR-130a-5p
- hsa-miR-518e-5p
- hsa-miR-23a-3p
- hsa-miR-6851-5p
- hsa-miR-548bb-3p
- hsa-miR-374b-5p
- hsa-miR-513a-3p
- hsa-miR-92a-3p
- hsa-miR-548e-5p
- hsa-miR-5582-3p
- hsa-miR-518f-5p
- hsa-miR-627-3p
- hsa-miR-4635
- hsa-miR-6799-5p
- hsa-miR-335-5p
- hsa-miR-513c-3p
- hsa-miR-548x-3p
- hsa-miR-520g-5p
- hsa-let-7b-5p
- hsa-miR-141-5p
- hsa-miR-4709-3p
- hsa-miR-5580-3p
- hsa-miR-526a-5p
- hsa-miR-10a-5p
- hsa-miR-5692b
- hsa-miR-520c-5p
- hsa-miR-205-5p
- hsa-miR-1305
- hsa-miR-23c
- hsa-miR-346
- hsa-miR-4659b-3p
- hsa-let-7c-5p
- hsa-miR-6134
- hsa-miR-6875-3p
- hsa-miR-125a-5p
- hsa-miR-29b-3p
- hsa-miR-19a-5p
- hsa-miR-544a
- hsa-miR-523-5p
- hsa-miR-548am-3p
- hsa-miR-3185
- hsa-miR-6880-5p
- hsa-miR-412-3p
